TBK1 (TANK binding kinase 1)
Homo sapiens, KEA3, HIPPIE library

Content: binding partners from HIPPIE

Interacting proteins (183):
ABR, AGO2, AKT1, ANKRD28, APBA3, APP, ATG9A, ATP5F1A, AZI2, BBOX1, BMPR1A, BTRC, CALCOCO2, CAMK2D, CCDC8, CCT2, CCT3, CCT4, CCT5, CCT6A, CCT7, CCT8, CDC37, CDC42BPG, CENPU,
CEP128, CEP135, CEP152, CEP44, CEP63, CLEC14A, CNTROB, CTNNBL1, CUL1, CYLD, DDX3X, DTX4, DYRK2, EGFR, EGLN3, ESR1, ESR2, EXOC2, FMNL1, FMR1, FOXJ3, FXR2, GAPDH, GSK3B, HERC2,
HERPUD1, HIF1AN, HMMR, HNRNPL, HNRNPM, HSP90AA1, HSP90AB1, HSPA5, HSPA8, HSPA9, ICOS, IFIT3, IKBKB, IKBKE, IKBKG, IRF3, IRF5, IRF7, LATS2, LDHB, LETM1, LGALS3BP, MAP1LC3B, MAP3K14, MAP3K4,
MAVS, MBP, MCM2, MED4, MIB1, MIB2, MKI67, MTPAP, MYD88, NCK1, NCOA2, NEDD4, NEDD9, NFKB1, NFKB2, NFKBIA, NINL, NLRP4, NONO, NTRK1, NUMA1, ODF2, OFD1, OPTN, OSBPL3,
PELI1, PICALM, PKM, PLK1, PPP6C, PPP6R1, PPP6R2, PROS1, PTPRD, RARA, RB1CC1, RBBP5, REL, RELA, RIGI, RIOK3, RNF11, RNF123, RNF128, RPL11, RPL13, RPL7, RPS5, RPS8, RUVBL2,
SASS6, SCLT1, SFPQ, SIKE1, SKP1, SMCR8, SOCS3, SQSTM1, SRC, SSX2IP, STAT6, STIL, STX11, STX12, STX19, STX3, SUMO1, SYK, TANK, TAX1BP1, TBK1, TBKBP1, TCAM1P, TCP1, TLR3,
TLR4, TLR9, TNF, TNFAIP3, TNIP1, TNIP2, TNIP3, TOMM70, TRAF1, TRAF2, TRAF3, TRAF3IP2, TRAF5, TRAF6, TRAIP, TRIM14, TRIM23, TRIM9, TTC4, TUBA3C, TUBB4A, TXLNA, TXLNB, TXLNG, UBP1,
UBR5, USP2, WDR48, WHRN, XIAP, XPO1, YAP1, ZC3H12A
